Organism: Homo sapiens
Source: Harmonizome dataset NURSA Protein Complexes
Set type: protein complex
Association: protein-protein complex associations by identification of protein in complex recovered using IP-MS
Measurement: protein complex by immuno-precipitation followed by mass spectrometry

Genes (62):
- NONO (non-POU domain containing octamer binding)
- NUMA1 (nuclear mitotic apparatus protein 1)
- GTF3C3 (general transcription factor IIIC subunit 3)
- GTF3C1 (general transcription factor IIIC subunit 1)
- HSPA5 (heat shock protein family A (Hsp70) member 5)
- RBBP5 (RB binding protein 5, histone lysine methyltransferase complex subunit)
- EDC4 (enhancer of mRNA decapping 4)
- SAPCD2 (suppressor APC domain containing 2)
- CPSF4 (cleavage and polyadenylation specific factor 4)
- GTF3C2 (general transcription factor IIIC subunit 2)
- CAPRIN1 (cell cycle associated protein 1)
- HSPB1 (heat shock protein family B (small) member 1)
- HSPA2 (heat shock protein family A (Hsp70) member 2)
- FIP1L1 (factor interacting with PAPOLA and CPSF1)
- DSG1 (desmoglein 1)
- TUBB6 (tubulin beta 6 class V)
- WDR5 (WD repeat domain 5)
- NCOA6 (nuclear receptor coactivator 6)
- TUBA3E (tubulin alpha 3e)
- TUBB2A (tubulin beta 2A class IIa)
- SYMPK (symplekin scaffold protein)
- UBR5 (ubiquitin protein ligase E3 component n-recognin 5)
- HSPA8 (heat shock protein family A (Hsp70) member 8)
- EED (embryonic ectoderm development)
- ZBTB7A (zinc finger and BTB domain containing 7A)
- RUVBL2 (RuvB like AAA ATPase 2)
- GTF3C4 (general transcription factor IIIC subunit 4)
- SHKBP1 (SH3KBP1 binding protein 1)
- TUBB4B (tubulin beta 4B class IVb)
- SLTM (SAFB like transcription modulator)
- GEMIN6 (gem nuclear organelle associated protein 6)
- AFDN (afadin, adherens junction formation factor)
- CPSF3 (cleavage and polyadenylation specific factor 3)
- TUBA4A (tubulin alpha 4a)
- HSPA1B (heat shock protein family A (Hsp70) member 1B)
- RPL11 (ribosomal protein L11)
- CPSF1 (cleavage and polyadenylation specific factor 1)
- STRAP (serine/threonine kinase receptor associated protein)
- SLX4 (SLX4 structure-specific endonuclease subunit)
- TUBB (tubulin beta class I)
- HSPA6 (heat shock protein family A (Hsp70) member 6)
- KCTD3 (potassium channel tetramerization domain containing 3)
- HSP90AA1 (heat shock protein 90 alpha family class A member 1)
- GTF3C5 (general transcription factor IIIC subunit 5)
- HNRNPU (heterogeneous nuclear ribonucleoprotein U)
- NEXN (nexilin F-actin binding protein)
- XRCC6 (X-ray repair cross complementing 6)
- PAXIP1 (PAX interacting protein 1)
- ATXN2L (ataxin 2 like)
- LOC642441
- LSM12 (LSM12 homolog)
- CBX4 (chromobox 4)
- RFC2 (replication factor C subunit 2)
- TOP2A (DNA topoisomerase II alpha)
- ACTG2 (actin gamma 2, smooth muscle)
- P4HA1 (prolyl 4-hydroxylase subunit alpha 1)
- CSTF2T (cleavage stimulation factor subunit 2 tau variant)
- TUBA1C (tubulin alpha 1c)
- SFPQ (splicing factor proline and glutamine rich)
- PAGR1 (PAXIP1 associated glutamate rich protein 1)
- DDX17 (DEAD-box helicase 17)
- SMN1 (survival of motor neuron 1, telomeric)

Gene list: BL5201 (ROBO1)
